# GATA6 (GATA binding protein 6)

Organism: Homo sapiens
Source: ChEA3 tissue library, liver
Content: genes co-expressed with the factor in samples of this tissue

Co-expressed genes (300):
RFLNA, MAGEL2, SLIT3, EGFL6, CDKN1C, PDZRN3, CTSV, SMTNL2, CDX1, OLFML3, MMP16, ASIC2, SOSTDC1, COL8A2, PDPN, COL21A1, EFNB2, PITX2, HPCAL4, FRZB, TMEM132C, MEST, HOXD13, CCDC8, ADGRL3,
TUBA3GP, EVX2, TYRO3, MORF4L2, KIF26B, IL6ST, PKDCC, ZNF423, CRABP1, COLEC12, SLC26A2, CYMP, TMEM98, ISL1, CPA2, COL11A1, CACHD1, GATA5, BMP2, MAGED2, NAP1L3, CLDN6, OSR2, ST8SIA2, GRIP1,
PLTP, RHOU, FLRT2, SLC7A4, BNC1, CDH2, ARHGAP28, SPON1, RSPO2, NAALAD2, HAND2, TMEM88, PRDM6, CILP, PRSS35, PCDHA10, CDX2, ADAMTS1, BNIP5, LRRN4, HSPB7, TSPYL3, LRRC1, ITM2C, ENC1,
HTR1E, MARCKS, PARM1, OLFM3, CIB2, NXN, COL14A1, ITGA8, CPXM1, STX3, EFNB3, LRCH2, CRISPLD1, VANGL2, PTPN13, SERPINE3, SEMA3D, PLS3, NDNF, DIO3, BTNL3, C1QL2, LRATD1, ROR2, BIN1,
CCDC184, USP11, NEU1, LGI2, KCNK12, COL15A1, GXYLT2, SERPINH1, DRD2, PCDHA12, GAL3ST3, LRRTM1, SLC49A4, MPZL1, DPYSL3, GNS, TRPM6, HEPH, NDN, CAMK2D, CNN3, FMOD, ADAM33, ZNF536, EPHA6,
LMCD1, SEMA6D, RARB, ATP4B, RAB3D, CLIC6, SMAD7, TCAF1, PTCH1, CASK, LMO4, NLRP2, APLP2, SLC7A7, SYTL5, PGAP6, PLPPR3, PKP2, PCDHB2, PPP4R1, INSM1, LHFPL2, GNA11, DIPK2A, UGT3A2,
CTNNB1, IHH, CMTM4, KCNJ16, SLC7A8, DNASE1, HAPLN1, FLRT3, ATP7B, PAPSS1, FBLN1, CCND2, MMP23B, TAFA3, APBB1, TMEM200A, CCKBR, RGL1, SULF2, ALOX15, ROR1, TUB, RBM11, DKK2, SI,
PVR, VN1R76P, SKP2, CKB, TRIM2, BNC2, DUSP15, GJA1, ADAMTS15, CRISPLD2, ALPK3, F2RL1, SLPI, SALL4, URAD, NPC2, ID4, AFP, BRSK1, CTPS2, VCAN, RPRM, HOOK3, PODXL, TAFA4,
EXT2, GPR143, VAT1, SLC26A7, ADAMTS9, CCDC183, ITPKC, ARHGEF10, GPRIN2, PWWP3B, LRP2, MOB3B, TMEFF1, LRRC41, SEMA6A, CFC1, ACTG1, GLB1, SYT6, AFDN, CRB2, TMEM151A, SSXP10, SCARB2, AMHR2,
ARID3A, PCDHA2, JOSD1, C7, PABPC4L, NCK2, LAMA1, PSEN1, NECTIN2, MEX3C, FZD5, EZR, P3H2, GPRC5B, FNBP1L, TENT5A, FSHR, SERPINB9, NCKAP1, RASL11B, BOC, SMAD6, SPTBN2, GOLM1, PTPN5,
GLS, METTL24, SLITRK4, CDH11, ANK3, MFSD6L, EDNRA, PROM1, VPS35L, CD200, FIBIN, FRAS1, SLN, SMIM10L2A, OCLN, CCNI, HMGCR, RPL7P29, PDP1, FAM174B, STX12, SPART, MALRD1, PI4KAP2, HIC2,
IGSF10, EVC2, TTC3, KPNA3, GFPT1, WASF1P1, PTGIS, ANGPTL7, NSUN7, GPC6, MYRF, ELAPOR2, SPMIP5, SRPX, NPNT, PCDH8, SPANXN3, HS6ST3, TRIM71, TJP1, PTPRZ1, NEO1, RP5-1187M17.10, ENTREP2, SPSB1
